N-(4-Bromophenyl)acrylamide
Homo sapiens, Probes & Drugs

Targets (5):
- TGM1 (transglutaminase 1): biochemical pActivity 5.0
- TGM2 (transglutaminase 2): covalent; biochemical pActivity 5.48
- LMNA (lamin A/C): biochemical pActivity 4.95
- TGM3 (transglutaminase 3): covalent; biochemical pActivity 4.28
- F13A1 (coagulation factor XIII A chain): covalent; biochemical pActivity 5.62
